Organism: Homo sapiens
Source: Harmonizome dataset CCLE Cell Line Proteomics
Set type: cell line
Association: gene-cell line associations by differential expression of genes across cell lines
Measurement: protein expression by mass spectrometry

Genes (321):
NDFIP2, RNF11, ALKBH3, PNMA2, CEP20, SUMO1, ARHGAP15, MTPN, GM2A, ITGB4, SNRNP27, ZNF185, PLPP1, MICU2, SYP, GAS7, PAXX, MAP9, EVPL, SLC35E1, PPM1B, POLR1C, AKR1D1, PRKD3, MPHOSPH9,
LSM3, JTB, SH3GLB1, CRYM, DNAJC1, METAP2, ATP6AP1, DHRSX, PLGRKT, HTATIP2, SRPK1, RELB, TIMM10B, CAMSAP3, RCCD1, NHP2, PLA2G4A, RAP1GAP2, IL18, TMPO, TTC9C, TULP3, CENPI, SNAP25, PECAM1,
MYG1, ZC3H13, KCTD21, MINDY1, CAPNS1, ALG13, C5orf22, PTPN7, MCM4, NR2C2AP, CLDN1, PLEC, RHOG, DDHD1, NHS, KLF5, LARP6, VASN, UBE2R2, IKZF1, PRKCG, MICAL2, PRSS8, TPX2, UGT1A6,
PALD1, SDF2L1, RPL7, SPOUT1, ACYP2, ACACB, NFYB, QNG1, LIN28B, TXNDC11, PABPC1, BLOC1S3, NAA50, FSD1L, TUSC3, BCL7C, SHROOM1, GUK1, EHBP1L1, SVIP, HMGA1, PMF1, UBA52, KLC3, GNB3,
PRDM10, TRMT2B, MRPL52, LIMA1, GTF3A, TRAPPC2, CD81, TMEM186, HK1, VHL, NUBPL, EML4, RAB1B, HLA-DRB3, HMGN2, SNTB2, UQCRB, ESD, ACAA1, SUPT4H1, MOB3A, GGPS1, TPRN, HGD, GET3,
ENPP4, IFT88, HNRNPUL1, MCRIP2, C5orf15, IFT20, ABCD1, KCTD1, ATP23, PSMB10, NPC1, TXNRD2, ERGIC1, DYNC1LI1, SLC38A9, EFNA1, ZC3H11A, CCN3, OPLAH, LRCH2, TMEM126B, YAF2, LPCAT3, ULBP3, DDRGK1,
UPP1, RBBP9, ARFRP1, NBN, SYMPK, HDLBP, PLPP6, MECOM, MAGI1, TRAF3IP2, BOP1, TXNDC15, ATP5F1B, DENND11, UBL3, ANGEL1, PFDN1, DDX27, SMDT1, FAM50B, SERGEF, DLST, MTA1, DDX1, CYP2S1,
ARL3, NEK6, IPO8, ELP1, UGT8, FOXA1, PYGB, ZNRD2, EIF5A, SFXN2, STAG2, PEX2, AHNAK, CHMP2A, ACBD7, PRR12, DSP, ANKH, TBL2, MYL12A, ELOA, PLAA, COX11, TIMM17B, RAB1A,
GATD3, RPRD1A, SLC25A5, CTBP2, IGBP1, ACOT7, PKP3, OXCT1, CLOCK, DENND6A, UCHL5, DLGAP5, BAG3, UBE2I, SRXN1, PTP4A1, PTPN18, IMPDH2, MMAA, CKMT1A, SUPT7L, CEBPG, IRF2BP2, NMT1, TBCE,
VPS35, TGFBR3, XRCC5, INO80E, ERCC5, ACAP3, FABP6, SPN, CD63, DFFA, NIPSNAP3A, LRP11, HOXB9, IFRD1, OVCA2, RTN4IP1, PTPN12, DENR, TRIM23, ARL8B, DDX54, RMDN1, ABRAXAS1, PIK3AP1, RNF135,
HKDC1, COG8, DCAF5, APBB1, SAMD1, PCDHGB2, LRRC1, EML5, NT5DC2, ESRP1, SRCAP, HDHD2, CSNK1A1, HSPG2, BOLA1, MAP1B, GET4, MTRFR, NHEJ1, BCLAF3, SARDH, DCUN1D5, USP25, AHCYL1, NOCT,
LCLAT1, NAT10, MAGEC2, CDC42, SPECC1L, DSN1, SKP1, PSMD10, GHITM, PFKFB4, EXOC6, TLE3, PDP2, RMP64, FCRLA, PSAP, PTGR2, STX16, PNPLA6, PRKCI, PRKRIP1, AP5Z1, PCBP4, SNRNP35, LSM7,
PKP2, GNPDA1, PEBP1, BKGD, EIF4EBP2, MRM3, DDR2, TAF5L, CLYBL, BCL7B, ANK3, POLDIP2, ASXL3, CHTF18, CDC42BPG, PLCB2, HSPBP1, DXO, ALG5, SRSF11, CPSF4

Set: RD_SOFT_TISSUE
Embryonal Rhabdomyosarcoma cell line (Cancer Cell Line Encyclopedia)
Link: https://depmap.org/portal/cell_line/RD_SOFT_TISSUE
